# hsa-miR-31

Organism: Homo sapiens
Source: Harmonizome dataset TargetScan Predicted Conserved microRNA Targets
Set type: microRNA
Association: target gene-microRNA associations predicted using conserved miRNA seed sequences
Measurement: association by computational motif search

microRNA 31. microRNAs (miRNAs) are short (20-24 nt) non-coding RNAs that are involved in post-transcriptional regulation of gene expression in multicellular organisms by affecting both the stability and translation of mRNAs. miRNAs are transcribed by RNA polymerase II as part of capped and polyadenylated primary transcripts (pri-miRNAs) that can be either protein-coding or non-coding. The primary transcript is cleaved by the Drosha ribonuclease III enzyme to produce an approximately 70-nt stem-loop precursor miRNA (pre-miRNA), which is further cleaved by the cytoplasmic Dicer ribonuclease to generate the mature miRNA and antisense miRNA star (miRNA*) products. The mature miRNA is incorporated into a RNA-induced silencing complex (RISC), which recognizes target mRNAs through imperfect base pairing with the miRNA and most commonly results in translational inhibition or destabilization of the target mRNA. The RefSeq represents the predicted microRNA stem-loop. [provided by RefSeq, Sep 2009] (NCBI Entrez Gene Database, 407035)

Genes (364):
RHOBTB1, SH2D1A, IL34, TMPRSS11F, KANK1, PAX9, TSGA10, PPP1R9A, TMEM145, TBXA2R, SLC71A1, STARD13, RET, VEZT, ASAP2, SYDE2, DCBLD2, SIRAL2, PRKCE, WNK1, RIMS3, DEPDC4, WDR5, NR5A2, KANSL1L,
KCTD21, TENM4, TTC23, RASA1, TRMT1L, RAPH1, STX12, DUSP7, KHDRBS3, PC, VGLL3, TMED10, RNF183, RSBN1, SUPT16H, PEX5, MAP4K5, SPECC1, SLC6A6, SSH1, XPR1, CHMP7, MAP3K14, CREG1, ATP8A1,
IDE, EHBP1, RTL9, APBB2, CACNG4, ARID1A, TMEM41A, XKR6, TRPV6, TMX4, TMEM43, WWC2, CLASP2, TFRC, OSBP2, HOMER1, PIK3C2A, JAZF1, NUMB, HIF1AN, ZFP30, LATS2, UCN2, TTC31, SLC1A2,
AKAP7, TESK2, RAB9B, RETREG1, SATB2, AHCYL1, KDELR2, GSG1L, GXYLT1, YLPM1, UACA, NDRG3, TACC1, SLC15A4, ADCY6, UBE2K, SLC2A4, FNDC5, INSC, MAP3K1, PPP6C, AGRN, SALL2, GCLM, SLC43A2,
RAPGEF5, AP2B1, BICRA, CEP85L, ZSWIM6, RNF144A, PPP2R2A, AK4, PHF8, NXPE3, ZNF512, EIF5, PTGFRN, COPS2, NUFIP2, SPRED1, RBM12, BACH2, CTNND2, FGF7, KIF1B, CCDC32, YWHAE, MBOAT2, SRC,
SINHCAF, ENY2, SLC30A6, CRACD, OAS2, SIKE1, ABTB3, ATL2, CDC42SE1, VAV3, VAPB, PPP3CA, CKAP4, TACC2, HERPUD2, MTFR1, MLXIP, TMEM168, DPYSL5, SMC1B, MVB12B, OXSR1, SHROOM3, TIA1, SNX4,
ST3GAL2, DHCR24, CSMD1, LITAF, COL5A1, VPS39, SH3BP1, PRR9, SYT6, HOXC13, FXR1, OTUD3, PTPN14, LMAN2, RAB5B, PPP2R5C, SEMA6D, STK24, DMD, RREB1, EMP1, ZBTB34, ELAVL1, TM9SF4, LRRC55,
RHBDL3, RGS4, ALKBH1, RABL3, ELAPOR2, ZC3H13, RORC, GRIK3, FZD3, MINAR1, ARHGEF15, AMOTL1, SYN2, GRB10, DICER1, CORO7, PCDH8, CEP85, RNF144B, EBF3, VAMP4, SLC35A2, TAOK1, KRT80, LSAMP,
STK40, RDX, PRSS8, CACNB2, LRRC31, MYO19, SEPHS1, DGCR8, CBL, FLOT1, SH3BGRL2, NR2C2, RBMS1, ISL1, UBN1, SEPTIN9, NCK2, ARHGEF2, CEBPA, DOCK1, CAMK2D, LRP10, SCN9A, TLN2, RAB14,
ZC3H6, JCAD, SLC17A8, IQSEC2, ABLIM1, PHF21B, STX1B, CCNJ, MTCL2, SRGAP3, P4HTM, PSMB2, SLC5A3, A1CF, ZFP36L1, SCN2A, TBC1D22A, RAB1B, FAM135B, BAP1, AK2, PDZD4, DELE1, ZC3H12C, STAM2,
HBEGF, KLF3, IKZF1, ZDHHC20, ZDHHC21, CCNJL, TNS1, ELAVL2, SOX11, FAM53B, ZNF652, CD28, EIF5A2, SMARCD1, PDE12, PARVA, TM9SF3, SAMD10, FRAT2, CSRNP1, EFNB1, BAHD1, VWA3A, POU2F1, KIAA1549L,
MFAP3, CACUL1, LBH, CUL5, HELZ, SS18L1, ENAH, GNA13, PSKH1, SYDE1, UBE2H, THTPA, RAB27A, C11orf87, ENTPD7, PLXNA4, ZSCAN25, WIPF1, ARRDC3, DPY19L3, SERTAD2, RAB6B, SNN, TNRC6B, QKI,
HIC2, NLN, SEPTIN3, CTIF, ZNF704, TMOD2, FAM120C, KCNN3, CDIP1, PREPL, TEX261, PHC3, SNTB2, VPS26B, PDE4D, ZFHX4, CALCR, CNP, PRELP, USF3, AMER1, ANKFY1, ARRB1, SNX1, MOCS1,
SPOPL, FEM1C, E2F2, CBX5, NPR3, PABIR1, MYO5A, FZD4, LPP, EIF4EBP2, KLF13, NALF2, PDPR, SF3B3, CSRNP3, NFAT5, ARFGEF3, GATAD2B, TTBK1, RBBP4, NEDD4L, PLXNA2, KSR2, PHACTR2, UCHL5,
CPM, PDPK1, MLEC, SMIM13, SLC39A9, LOC100130705, SUFU, RBM8A, IFFO2, SPRY4, DIPK2B, ANKRD52, MAFG, STX3

Link: http://www.targetscan.org/cgi-bin/targetscan/vert_70/targetscan.cgi?mirg=hsa-miR-31
